Phenotype: abnormal hair follicle melanin granule morphology
Species: Mus musculus
Database: Mouse Genome Informatics, Mammalian Phenotype annotations of single-gene genotypes
Description: any structural anomaly of the pigment particles in the hair follicles
Identifier: MP:0005072
Synonyms: hair follicle melanin granule abnormalities
Parent terms: is a abnormal hair follicle morphology; is a abnormal hair follicle melanocyte morphology; is a abnormal melanosome morphology
Child terms with annotated genes: absent hair follicle melanin granules (5); enlarged hair follicle melanin granules (1); abnormal hair follicle melanin granule distribution (1)

Genes whose perturbation gives this phenotype (4):
- Elovl3 (ELOVL fatty acid elongase 3): Elovl3<tm1Jaco>/Elovl3<tm1Jaco> PMID:14581464
- gdn (golden): gdn/gdn PMID:3164745
- Krt17 (keratin 17): Krt17<tm1Cou>/Krt17<tm1Cou> PMID:12050118
- Myo5a (myosin VA): Myo5a<tm1a(KOMP)Wtsi>/Myo5a<tm1a(KOMP)Wtsi> PMID:24721909

Further genes annotated to more specific terms (6):
Adamts20, Bcl2, Lef1, Lyst, Sox10, Tyr
